# Calvarial Skull Defect

Organism: Homo sapiens
Source: Harmonizome dataset DisGeNET Gene-Disease Associations
Set type: disease
Association: gene-disease associations curated from genetic association studies
Measurement: genetic association by data aggregation from genome-wide association and other genetic association studies

Genes (21):
- ALX4 (ALX homeobox 4)
- COL18A1 (collagen type XVIII alpha 1 chain)
- LBR (lamin B receptor)
- LETM1 (leucine zipper and EF-hand containing transmembrane protein 1)
- NOTCH1 (notch receptor 1)
- DLL4 (delta like canonical Notch ligand 4)
- HSPG2 (heparan sulfate proteoglycan 2)
- DOCK6 (dedicator of cytokinesis 6)
- ARHGAP31 (Rho GTPase activating protein 31)
- RBPJ (recombination signal binding protein for immunoglobulin kappa J region)
- WNT7A (Wnt family member 7A)
- EOGT (EGF domain specific O-linked N-acetylglucosamine transferase)
- FREM2 (FRAS1 related extracellular matrix 2)
- MSX2 (msh homeobox 2)
- PCYT1A (phosphate cytidylyltransferase 1A, choline)
- NSD2 (nuclear receptor binding SET domain protein 2)
- BMS1 (BMS1 ribosome biogenesis factor)
- FRAS1 (Fraser extracellular matrix complex subunit 1)
- NELFA (negative elongation factor complex member A)
- GRIP1 (glutamate receptor interacting protein 1)
- UBR1 (ubiquitin protein ligase E3 component n-recognin 1)

Link: https://www.disgenet.org/browser/0/1/0/C4025787
